Organism: Saccharomyces cerevisiae S288C
Source: Alliance of Genome Resources disease annotations
Evidence codes: IEA electronic annotation

Associated genes (1):
- TRA1 (histone acetyltransferase TRA1): implicated via orthology, IEA based on TRRAP (Hsa)

Disease: autosomal dominant nonsyndromic deafness 75
An autosomal dominant nonsyndromic deafness that has material basis in heterozygous mutation in the TRRAP gene on chromosome 7q22.1.
Identifier: DOID:0112166
Synonyms: autosomal dominant deafness 75; DFNA75; HEARING LOSS, AUTOSOMAL DOMINANT 75
Parent terms: is a autosomal dominant nonsyndromic deafness
